Gene list: PMC6547541-13059 2019 1713 MOESM2 ESM.xlsx-Betw UP-Unnamed 21
Species: Homo sapiens
Database: Enrichr library Rummagene signatures
Study: PMC6547541
Set type: gene sets mined from supplementary tables of open-access papers
Resource: https://rummagene.com/

Labelled up (109):
C8orf44-SGK3, CCNQ, CITED4, CREB3, DLL4, EAPP, EIF5A, EIF5AL1, ELOB, EZH2, F2R, FOXP2, FZD8, GDF15, HAS3, HAX1, HCN2, HEY1, HGF, HK2, HNF4G, HSF4, HSPA9, HYAL2, INS,
IRX2, JAM3, KCNMA1, LDB2, LTBP1, MAPK12, MORN4, MRPL14, NCK2, NDUFB11, NFASC, NKX2-2, NME1-NME2, NME2, NME2P1, NPAS3, NR0B1, NUP93, NXPH3, PAPPA, PCBP3, PEX14, PFN1, PHB2, PHF1,
PHGDH, PIN1, POLR2I, POMC, PPP4C, PRDM1, PRKG1, PSMB5, PSMC2, PSMD4, PSME1, RAB26, RGMA, RHOD, RORB, RPL11, RPL26, RPL26L1, RPL31, RPL4, RPS14, RPS21, RPS6KA5, RUNX1T1, SERINC1,
SF3B4, SGK3, SLC2A14, SLC2A3, SLC7A7, SLIRP, SNAI2, SNTB1, SSBP3, SUSD4, SYT11, TAF9, TBL1X, TBL1Y, TCF24, TCF7, TEAD3, TIMM13, TMC4, TNFSF13, TRAPPC5, TRIM6, TSPYL2, URM1, USP2,
VARS1, VEGFB, VWC2L, YBX1, ZCCHC12, ZCCHC18, ZFP36L2, ZFR2, ZNF385A
